# Protein metabolism

Organism: Homo sapiens
Source: Enrichr library BioPlanet 2019
Set type: genes taking part in a curated pathway
Resource: https://tripod.nih.gov/bioplanet/

Genes (442):
RPL18A, RPL4, GALNT9, PABPC1, QTGAL, MGAT1, RPS2, RPS28, GFPT2, TIMM9, SEC24B, MUC2, TAFAZZIN, RPL30, FBXO6, F9, TIMM22, TOMM6, PIGG, MANEA, B3GNT7, CYC1, STS, EIF2B4, RPS4Y1,
TBCC, SEC31A, ST6GALNAC3, HSPD1, EEF1A1, PLAUR, B3GNT5, PGAP1, PFDN6, DPAGT1, RPL18, RPLP2, RPL3L, GCNT3, MTX2, MGAT4C, RPL13A, TIMM8A, RPS7, MUC17, ARSL, GALNT15, AP3M1, TIMM23, ALG14,
MAN1C1, ST8SIA2, GCNT7, MUC4, MLEC, TIMM13, GALNT10, SRP19, RPS25, MUC3B, ACO2, RPS11, FBXW9, SRP14, F7, GSPT2, EEF2, EIF2B3, RPS6, GALNT3, GALNT18, RPL12, RPL21, MAN2A2, UBA52,
RPL28, RPL10A, PREB, RPLP1, B3GNT9, COQ2, EEF1D, GCNT2P1, RPL5, SEC13, EIF4A1, MGAT5, RPL3, PFDN1, MAN1A2, PGM3, TBCA, COX17, SAR1B, B4GALT5, SEC11A, B4GALT4, RPL14, F10, RPL31,
FXN, ARSK, RPS27, ARSA, EIF4H, EIF3H, LONP2, MGAT2, FBXW7, C1GALT1C1, GALNT4, EDEM1, CALR, RPS3, RPL11, GANAB, GALNT17, PMM1, FBXW4, TIMM17A, RPS20, F2, LDHD, TIMM10B, EIF3F,
B4GALT6, SSR4, PIGH, TOMM20, PIGU, RPL15, TCP1, FURIN, MUC19, CHCHD4, UGGT2, SRP72, TBCB, DPM3, GCNT1, MUC16, TOMM70, VKORC1, EIF5A2, SEC61G, SPCS3, SUMF2, EIF3G, C1GALT1, CCT3,
ST3GAL3, RPS23, RPL10, PIGS, B4GALT1, CCT5, ST3GAL4, MUC21, NOP56, ST3GAL1, TOMM5, SLC25A12, EIF3J, SPCS2, GALNT13, LMAN1, MAN1B1, TUBB2B, BCS1L, EIF5, ST6GAL1, TRAM1, EIF3D, MOGS, KIF13A,
PIGA, USP11, B4GALT3, RPL24, ARSB, SLC25A6, SUMF1, TIMM44, HSPA9, TUBB2A, EEF1G, GALNTL5, CCT4, PIGV, PIGN, RPL13, SRP9, RPL7A, TUBB3, RPS19, RPS15, PIGB, FAU, RPS5, MUC3A,
TUBB4B, GALNT8, MUC5AC, GALNT5, PIGF, RPL41, PRKCSH, DDOST, RPS8, EIF3C, RPL26, ALG11, MUC12, RPS3A, FUT8, RPL37, ALG10B, RFT1, RPL37A, EIF2S2, PDIA3, SPCS1, SEC61B, TUBA1A, ARSI,
TOMM7, UGGT1, ACTB, ARFGEF2, TBCD, RPN2, RPL29, CCT8, MUC5B, ALG1, EIF3B, ARSG, B4GALT2, EIF3E, PAM16, RPS29, ALG10, RPS13, MCFD2, RPL8, PMPCA, RPL6, GALNT1, PROS1, GALNT11,
PIGK, EIF3K, TIMM17B, DOLPP1, PIGL, GALNT2, DPM2, B3GNT2, SEC24A, PIGQ, RPL19, MAN2A1, PIGM, SEMA6D, RPL38, DNAJC19, FBXW5, EIF2B1, GALNTL6, PFDN2, PIGP, CCT6A, SEC24D, TUBB4A, GFER,
ARSD, TBCE, MTX1, GALNT16, SSR2, EIF2S3, GGCX, FBXW10, MUC1, ALG6, RPS10, ATP5F1A, RPL27, RPL27A, SEC24C, CCT7, ATP5MC1, RPS24, EIF4A2, RPL7, ATP5F1B, FBXL5, EIF4EBP1, MUC7, RPS12,
EIF5B, RPS21, DOHH, TUSC3, SLC25A13, SKIC2, XRN2, PMM2, EEF1B2, PFDN4, FBXW2, PIGC, RPN1, SLC25A4, RPL32, GMPPA, ALG9, RPL17, ALG2, GRPEL1, ALG5, SEC23A, RPLP0, GALNT6, SAMM50,
GALNT14, ARSJ, ALG12, RPS4X, GFPT1, MPI, SPHK1, PMPCB, B3GNT8, DAD1, DHPS, EIF4E, RPL22, FBXL3, SEC11C, PIGO, TUBA1C, TUBB6, HSCB, MAN1A1, EIF1AX, GPAA1, GRPEL2, TIMM8B, RPL26L1,
PIGW, RPL35A, RPS27A, ALG8, RPL34, RPS17, RPL23, EIF2S1, SSR1, RPS14, B3GNT6, EIF2B2, TOMM40, ALG3, MUCL1, PIGX, RPSA, DOLK, PROC, SEC61A2, ARSF, MGAT4A, DPM1, MUC6, EIF3A,
RPS18, MUC20, TUBB1, TOMM22, GAS6, ST8SIA6, RPL35, TIMM21, GMPPB, PROZ, ARSH, PIGT, GALNT7, SRPRB, RPS9, ST8SIA3, ST6GALNAC4, TUBA3C, RPL9, ETF1, EDEM3, EDEM2, EIF5A, STT3A, EIF4B,
RPL36, RPS26, ST6GALNAC2, B3GNT3, MGAT4B, EIF3I, GNPNAT1, ST3GAL2, VDAC1, MUC13, MGAT3, SRP68, RPL23A, GCNT4, EIF4G1, IDH3G, ALG13, SEC61A1, SSR3, RPL39, EIF2B5, B3GNT4, RPS16, UAP1, RPS15A,
TUBA4A, SRP54, FBXO4, KIFC3, FKBP9, CCT2, TIMM50, SRPRA, TIMM10, PFDN5, TUBA1B, VBP1, CS, CANX, MUC15, GALNT12, RPL36A
